negative regulation of intralumenal vesicle formation
Gallus gallus, Gene Ontology annotations

Any process that stops, prevents or reduces the frequency, rate or extent of intralumenal vesicle formation.

Identifier: GO:1905366
Synonyms: down regulation of endosome membrane budding; down regulation of intralumenal vesicle formation; down-regulation of endosome membrane budding; down-regulation of intralumenal vesicle formation; downregulation of endosome membrane budding; downregulation of intralumenal vesicle formation
Parent terms: is a negative regulation of transport; is a negative regulation of endosome organization; is a regulation of intralumenal vesicle formation
Regulates: negatively regulates intralumenal vesicle formation
Aspect: biological process
Evidence codes: IEA electronic annotation

Genes annotated directly (1):
- PARK2 (parkin RBR E3 ubiquitin protein ligase): involved in, IEA
